Structure: inner ear (part 1 of 3)
Species: Mus musculus
Database: Alliance of Genome Resources curated wild-type expression
Identifier: EMAPA:16194
Parent terms: part of ear
Child terms with annotated genes: otic placode (79); otic pit (145); otocyst (742); endolymphatic appendage (68); inner ear vestibular component (465); endolymphatic sac (23); otic capsule (326); cochlea (1761); inner ear labyrinth (1239); endolymphatic duct (26); otic cartilage (9); inner ear epithelium (436); inner ear mesenchyme (127); perilymphatic channel (3); bony labyrinth (78); membranous labyrinth (309); inner ear canal (194)
Aspect: anatomical structure
Further genes annotated only to more specific terms: 1132

Genes expressed here (1596):
- Aadac (arylacetamide deacetylase): (TS22, RNA in situ) PMID:14681479
- Aass (aminoadipate-semialdehyde synthase): (TS22, RNA in situ) PMID:14681479
- Abcc4: (TS22, RNA in situ) PMID:14681479
- Abcc5: (TS22, RNA in situ) PMID:14681479
- Abcd3: (TS22, RNA in situ) PMID:14681479
- Abcf2: (TS22, RNA in situ) PMID:14681479
- Abcg1: (TS23, RNA in situ) PMID:21267068; (TS22, RNA in situ) PMID:14681479
- Abcg4: (TS22, RNA in situ) PMID:14681479
- Abl1: (TS22, RNA in situ) PMID:14681479
- Abracl: (TS22, RNA in situ) PMID:14681479
- Abt1: (TS22, RNA in situ) PMID:14681479
- Acaa2: (TS22, RNA in situ) PMID:14681479
- Acaca: (TS22, RNA in situ) PMID:14681479
- Acad8: (TS22, RNA in situ) PMID:14681479
- Acad9: (TS22, RNA in situ) PMID:14681479
- Acadl: (TS22, RNA in situ) PMID:14681479
- Acadm: (TS22, RNA in situ) PMID:14681479
- Acadsb (acyl-Coenzyme A dehydrogenase, short/branched chain): (TS22, RNA in situ) PMID:14681479
- Acan (aggrecan): (TS21, RT-PCR) PMID:15031101
- Acat2: (TS22, RNA in situ) PMID:14681479
- Ache: (TS22, RNA in situ) PMID:14681479
- Acly (ATP citrate lyase): (TS22, RNA in situ) PMID:14681479
- Aco1 (aconitase 1): (TS22, RNA in situ) PMID:14681479
- Aco2: (TS22, RNA in situ) PMID:14681479
- Acot1: (TS22, RNA in situ) PMID:14681479
- Acot2 (acyl-CoA thioesterase 2): (TS22, RNA in situ) PMID:14681479
- Acot7: (TS22, RNA in situ) PMID:14681479
- Acox1: (TS22, RNA in situ) PMID:14681479
- Acsl1 (acyl-CoA synthetase long-chain family member 1): (TS22, RNA in situ) PMID:14681479
- Acsl3: (TS22, RNA in situ) PMID:14681479
- Acsl4: (TS22, RNA in situ) PMID:14681479
- Acsl5: (TS22, RNA in situ) PMID:14681479
- Acsl6: (TS22, RNA in situ) PMID:14681479
- Acss1: (TS22, RNA in situ) PMID:14681479
- Acss2: (TS22, RNA in situ) PMID:14681479
- Actc1: (TS22, RNA in situ) PMID:14681479
- Actr10: (TS22, RNA in situ) PMID:14681479
- Acvr2b: (TS23, RNA in situ) PMID:21267068
- Adam10: (TS23, RNA in situ) PMID:21267068
- Adamts1: (TS22, RNA in situ) PMID:14681479
- Adap2: (TS19, RNA in situ) PMID:24711647
- Adar: (TS22, RNA in situ) PMID:14681479
- Adarb2 (adenosine deaminase, RNA-specific, B2): (TS22, RNA in situ) PMID:14681479
- Adat1: (TS22, RNA in situ) PMID:14681479
- Adcy1: (TS22, RNA in situ) PMID:14681479
- Adcy2: (TS22, RNA in situ) PMID:14681479
- Adcy3: (TS22, RNA in situ) PMID:14681479
- Adcy4: (TS22, RNA in situ) PMID:14681479
- Adcy5: (TS22, RNA in situ) PMID:14681479
- Adcy7 (adenylate cyclase 7): (TS22, RNA in situ) PMID:14681479
- Adcy8: (TS22, RNA in situ) PMID:14681479
- Adcy9: (TS22, RNA in situ) PMID:14681479
- Adk: (TS22, RNA in situ) PMID:14681479
- Adsl: (TS22, RNA in situ) PMID:14681479
- Aff3 (AF4/FMR2 family, member 3): (TS22, RNA in situ) PMID:14681479
- Aff4 (AF4/FMR2 family, member 4): (TS22, RNA in situ) PMID:14681479
- Agk: (TS22, RNA in situ) PMID:14681479
- Agpat3 (1-acylglycerol-3-phosphate O-acyltransferase 3): (TS22, RNA in situ) PMID:14681479
- Agps: (TS22, RNA in situ) PMID:14681479
- AI593442: (TS22, RNA in situ) PMID:14681479
- Aire: (TS22, RNA in situ) PMID:14681479
- Ak2: (TS22, RNA in situ) PMID:14681479
- Ak3: (TS22, RNA in situ) PMID:14681479
- Ak4 (adenylate kinase 4): (TS22, RNA in situ) PMID:14681479
- Akap8: (TS22, RNA in situ) PMID:14681479
- Akr1a1: (TS22, RNA in situ) PMID:14681479
- Akr1b1: (TS22, RNA in situ) PMID:14681479
- Akr1b8: (TS22, RNA in situ) PMID:14681479
- Alcam: (TS21, RT-PCR) PMID:15031101; (TS21, RNA in situ) PMID:12799069
- Aldh18a1: (TS22, RNA in situ) PMID:14681479
- Aldh1a1: (TS22, RNA in situ) PMID:14681479; (TS26, RNA in situ) PMID:15161092; 1 more
- Aldh1a2: (TS14, RT-PCR) PMID:16615129; (TS17, RT-PCR) PMID:18399539; 8 more
- Aldh1a3: (TS26, RNA in situ) PMID:15161092; (TS22, RNA in situ) PMID:14681479; 10 more
- Aldh2: (TS22, RNA in situ) PMID:14681479
- Aldh3a2 (aldehyde dehydrogenase family 3, subfamily A2): (TS22, RNA in situ) PMID:14681479
- Aldh7a1: (TS22, RNA in situ) PMID:14681479
- Aldh8a1: (TS16, RT-PCR) PMID:16615129
- Aldoa: (TS22, RNA in situ) PMID:14681479
- Aldoc: (TS22, RNA in situ) PMID:14681479
- Alg2: (TS22, RNA in situ) PMID:14681479
- Alx3: (TS19, RNA in situ) PMID:20059953
- Alyref: (TS19, RNA in situ) PMID:20059953
- Amd1: (TS22, RNA in situ) PMID:14681479
- Amd2: (TS22, RNA in situ) PMID:14681479
- Amer3: (TS19, RNA in situ) PMID:20503382
- Ano1: (TS22, RNA in situ) PMID:14681479; (TS20, RNA in situ) PMID:19059364
- Ano10: (TS19, RNA in situ) PMID:19059364; (TS26, RNA in situ) PMID:19059364; 1 more
- Ano6: (TS20, RNA in situ) PMID:19059364; (TS19, RNA in situ) PMID:19059364
- Ano8: (TS20, RNA in situ) PMID:19059364; (TS19, RNA in situ) PMID:19059364
- Anp32a (acidic nuclear phosphoprotein 32 family member A): (TS22, RNA in situ) PMID:14681479
- Anxa11 (annexin A11): (TS22, RNA in situ) PMID:14681479
- Anxa4 (annexin A4): (TS27, RT-PCR) PMID:28729444
- Aoc3: (TS22, immunohistochemistry) PMID:18729210
- Ap2b1: (TS22, RNA in situ) PMID:14681479
- Ap2m1 (adaptor-related protein complex 2, mu 1 subunit): (TS22, RNA in situ) PMID:14681479
- Apba2: (TS22, RNA in situ) PMID:14681479
- Apbb1: (TS22, RNA in situ) PMID:14681479
- Apcdd1: (TS21, RNA in situ) PMID:15465500
- Apobec3: (TS22, RNA in situ) PMID:14681479
- Apoe: (TS22, RNA in situ) PMID:14681479
- App: (TS22, RNA in situ) PMID:14681479
- Aprt: (TS22, RNA in situ) PMID:14681479
- Arf3: (TS22, RNA in situ) PMID:14681479
- Arfgap1: (TS23, RNA in situ) PMID:21267068
- Arg2: (TS22, RNA in situ) PMID:14681479
- Arhgap11a: (TS22, RNA in situ) PMID:14681479
- Arhgap5: (TS22, RNA in situ) PMID:14681479
- Arid1a: (TS22, RNA in situ) PMID:14681479
- Arid1b: (TS22, RNA in situ) PMID:14681479
- Arid5a: (TS22, RNA in situ) PMID:14681479
- Arl1: (TS21, RT-PCR) PMID:15031101
- Arnt: (TS25, RNA in situ) PMID:12502753; (TS23, RNA in situ) PMID:12502753; 1 more
- Arnt2: (TS25, RNA in situ) PMID:12502753; (TS21, RNA in situ) PMID:12502753; 2 more
- Art1: (TS22, RNA in situ) PMID:14681479
- Asb4: (TS22, RNA in situ) PMID:14681479
- Ascl2: (TS22, RNA in situ) PMID:14681479
- Asl (argininosuccinate lyase): (TS22, RNA in situ) PMID:14681479
- Aspa: (TS22, RNA in situ) PMID:14681479
- Atf7ip: (TS19, RNA in situ) PMID:20059953
- Atm: (TS22, RNA in situ) PMID:14681479
- Atoh1: (TS23, RNA in situ) PMID:21519551; (TS24, RNA in situ) PMID:21795538; 8 more
- Atp1a1: (TS22, RNA in situ) PMID:14681479
- Atp1a2: (TS22, RNA in situ) PMID:14681479
- Atp1b1: (TS22, RNA in situ) PMID:14681479
- Atp2b1: (TS22, RNA in situ) PMID:14681479
- Atp2b3: (TS22, RNA in situ) PMID:14681479
- Atp5f1a (ATP synthase F1 subunit alpha): (TS22, RNA in situ) PMID:14681479
- Atp5f1c: (TS22, RNA in situ) PMID:14681479
- Atp5mc3: (TS22, RNA in situ) PMID:14681479
- Atp5pd: (TS22, RNA in situ) PMID:14681479
- Atp5pf: (TS22, RNA in situ) PMID:14681479
- Atp6ap1: (TS22, RNA in situ) PMID:14681479
- Atp6v0a1: (TS22, RNA in situ) PMID:14681479
- Atp6v0c: (TS22, RNA in situ) PMID:14681479
- Atp6v1a: (TS22, RNA in situ) PMID:14681479
- Atp6v1d: (TS22, RNA in situ) PMID:14681479
- Atp6v1e1: (TS22, RNA in situ) PMID:14681479
- Atp6v1g1: (TS22, RNA in situ) PMID:14681479
- Atp6v1h: (TS22, RNA in situ) PMID:14681479
- Atp7b: (TS22, RNA in situ) PMID:14681479
- Atp8a1: (TS22, RNA in situ) PMID:14681479
- Aurkaip1: (TS22, RNA in situ) PMID:14681479
- Auts2: (TS22, RNA in situ) PMID:14681479
- Avp: (TS22, RNA in situ) PMID:14681479
- Axin2: (TS23, RNA in situ) PMID:21267068
- B3gat2: (TS22, RNA in situ) PMID:14681479
- B3gat3: (TS22, RNA in situ) PMID:14681479
- B3gnt7: (TS22, RNA in situ) PMID:14681479
- B4galt6: (TS22, RNA in situ) PMID:14681479
- Bace2: (TS22, RNA in situ) PMID:14681479
- Bach1: (TS22, RNA in situ) PMID:14681479
- Bambi: (TS22, RNA in situ) PMID:14681479
- BC006965: (TS23, RNA in situ) PMID:21267068
- Bcan: (TS22, RNA in situ) PMID:14681479
- Bcat1 (branched chain aminotransferase 1, cytosolic): (TS22, RNA in situ) PMID:14681479
- Bcat2: (TS22, RNA in situ) PMID:14681479
- Bche: (TS22, RNA in situ) PMID:14681479
- Bckdha: (TS22, RNA in situ) PMID:14681479
- Bckdhb: (TS22, RNA in situ) PMID:14681479
- Bcl2: (TS26, immunohistochemistry) PMID:8030757
- Bco1: (TS22, RNA in situ) PMID:14681479
- Bdh1: (TS22, RNA in situ) PMID:14681479
- Bdh2: (TS22, RNA in situ) PMID:14681479
- Bdnf: (TS17, RNA in situ) PMID:15817220; (TS24, RT-PCR) PMID:15465029; 2 more
- Bhlhe22: (TS22, RNA in situ) PMID:14681479
- Bicdl1: (TS24, RT-PCR) PMID:23055939
- Bicral: (TS22, RNA in situ) PMID:14681479
- Birc5: (TS22, RNA in situ) PMID:14681479
- Bmi1: (TS22, RNA in situ) PMID:14681479
- Bmp2: (TS19, RNA in situ) PMID:22705977
- Bmp4: (TS22, RNA in situ) PMID:14681479; (TS18, RNA in situ) PMID:31932950; 10 more
- Bmp7: (TS14, RNA in situ) PMID:15843411
- Bmpr1a: (TS22, RNA in situ) PMID:14681479
- Bnip3l: (TS22, RNA in situ) PMID:14681479
- Brd4: (TS27, RT-PCR) PMID:33015071; (TS27, immunohistochemistry) PMID:33015071; 1 more
- Brwd1: (TS22, RNA in situ) PMID:14681479
- Btf3: (TS22, RNA in situ) PMID:14681479
- Btf3l4: (TS22, RNA in situ) PMID:14681479
- Btg3: (TS22, RNA in situ) PMID:14681479
- Bub1: (TS22, RNA in situ) PMID:14681479
- Bub1b: (TS22, RNA in situ) PMID:14681479
- C1galt1: (TS22, RNA in situ) PMID:14681479
- Ca1: (TS23, RNA in situ) PMID:23233153; (TS28, RNA in situ) PMID:23233153; 4 more
- Ca10: (TS27, RT-PCR) PMID:23233153; (TS23, RT-PCR) PMID:23233153; 1 more
- Ca11: (TS28, RT-PCR) PMID:23233153; (TS28, RNA in situ) PMID:23233153; 3 more
- Ca12: (TS22, RNA in situ) PMID:14681479; (TS28, RT-PCR) PMID:23233153; 2 more
- Ca13: (TS23, RT-PCR) PMID:23233153; (TS22, RNA in situ) PMID:17626619; 4 more
- Ca14: (TS27, RT-PCR) PMID:23233153; (TS23, RT-PCR) PMID:23233153; 1 more
- Ca15: (TS23, RT-PCR) PMID:23233153; (TS27, RT-PCR) PMID:23233153; 2 more
- Ca2: (TS28, RT-PCR) PMID:23233153; (TS22, RNA in situ) PMID:14681479; 3 more
- Ca3: (TS23, RNA in situ) PMID:23233153; (TS28, RT-PCR) PMID:23233153; 3 more
- Ca4: (TS27, RT-PCR) PMID:23233153; (TS28, RT-PCR) PMID:23233153; 1 more
- Ca5a (carbonic anhydrase 5A): (TS27, RT-PCR) PMID:23233153; (TS23, RT-PCR) PMID:23233153; 1 more
- Ca5b: (TS23, RT-PCR) PMID:23233153; (TS27, RT-PCR) PMID:23233153; 1 more
- Ca6: (TS28, RT-PCR) PMID:23233153; (TS27, RT-PCR) PMID:23233153; 1 more
- Ca7: (TS23, RT-PCR) PMID:23233153; (TS27, RT-PCR) PMID:23233153; 1 more
- Ca8: (TS27, RT-PCR) PMID:23233153; (TS23, RT-PCR) PMID:23233153; 2 more
- Ca9: (TS28, RT-PCR) PMID:23233153; (TS23, RT-PCR) PMID:23233153; 1 more
- Cacna1d: (TS24, RNA in situ) PMID:19959638; (TS22, RNA in situ) PMID:19959638; 2 more
- Cad: (TS22, RNA in situ) PMID:14681479
- Calb1: (TS23, RNA in situ) PMID:21267068; (TS22, RNA in situ) PMID:14681479
- Calb2: (TS22, RNA in situ) PMID:14681479; (TS28, immunohistochemistry) PMID:9735355; 1 more
- Calcb: (TS22, RNA in situ) PMID:14681479
- Calm1: (TS22, RNA in situ) PMID:14681479
- Calm2 (calmodulin 2): (TS22, RNA in situ) PMID:14681479
- Calm3: (TS22, RNA in situ) PMID:14681479
- Camk2g: (TS22, RNA in situ) PMID:14681479
- Cars1: (TS22, RNA in situ) PMID:14681479
- Cask: (TS22, RNA in situ) PMID:14681479
- Casp6: (TS23, RNA in situ) PMID:21267068
- Cat: (TS22, RNA in situ) PMID:14681479
- Cavin2: (TS19, RNA in situ) PMID:20059953
- Cbfb: (TS22, RNA in situ) PMID:14681479
- Cbln1: (TS23, RT-PCR) PMID:20856818; (TS20, RT-PCR) PMID:20856818; 2 more
- Cbln2: (TS20, RT-PCR) PMID:20856818; (TS23, RT-PCR) PMID:20856818; 2 more
- Cbln3: (TS19, RT-PCR) PMID:20856818; (TS20, RT-PCR) PMID:20856818; 2 more
- Cbln4: (TS19, RT-PCR) PMID:20856818; (TS20, RT-PCR) PMID:20856818; 2 more
- Cbr1: (TS22, RNA in situ) PMID:14681479
- Cbx1: (TS22, RNA in situ) PMID:14681479
- Cbx5 (chromobox 5): (TS22, RNA in situ) PMID:14681479
- Ccdc50: (TS22, immunohistochemistry) PMID:17503326
- Ccn1: (TS22, RNA in situ) PMID:14681479
- Ccn3: (TS22, RNA in situ) PMID:14681479
- Ccna2: (TS22, RNA in situ) PMID:14681479
- Ccnd2: (TS22, RNA in situ) PMID:14681479
- Ccnl2: (TS22, RNA in situ) PMID:14681479
- Cd2ap: (TS18, immunohistochemistry) PMID:18177421
- Cd38: (TS22, RNA in situ) PMID:14681479
- Cd81: (TS22, RNA in situ) PMID:14681479
- Cd9: (TS22, RT-PCR) PMID:36476755; (TS26, RT-PCR) PMID:36476755; 2 more
- Cdc14a: (TS22, RNA in situ) PMID:14681479
- Cdca7: (TS22, RNA in situ) PMID:14681479
- Cdh1: (TS22, RNA in situ) PMID:14681479; (TS22, immunohistochemistry) PMID:3539943; 1 more
- Cdh10: (TS22, RNA in situ) PMID:14681479
- Cdh11: (TS22, RNA in situ) PMID:14681479; (TS21, RT-PCR) PMID:15031101
- Cdh13: (TS22, RNA in situ) PMID:14681479
- Cdh19: (TS22, RNA in situ) PMID:14681479
- Cdh2: (TS22, RNA in situ) PMID:14681479
- Cdh20: (TS22, RNA in situ) PMID:14681479
- Cdh23: (TS28, RT-PCR) PMID:11138008
- Cdh3: (TS22, immunohistochemistry) PMID:3539943; (TS22, RNA in situ) PMID:14681479
- Cdh4 (cadherin 4): (TS22, RNA in situ) PMID:14681479
- Cdh5: (TS22, RNA in situ) PMID:14681479
- Cdh6: (TS22, RNA in situ) PMID:14681479
- Cdh8: (TS22, RNA in situ) PMID:14681479
- Cdh9: (TS22, RNA in situ) PMID:14681479
- Cdk1: (TS22, RNA in situ) PMID:14681479
- Cdk14: (TS22, RNA in situ) PMID:14681479
- Cdk17: (TS21, RT-PCR) PMID:15031101
- Cdk2: (TS22, RNA in situ) PMID:14681479
- Cdk4: (TS22, RNA in situ) PMID:14681479
- Cdk5: (TS22, RNA in situ) PMID:14681479
- Cdk5r1: (TS22, RNA in situ) PMID:14681479
- Cdkn1a: (TS22, RNA in situ) PMID:14681479
- Cdkn1c: (TS22, RNA in situ) PMID:14681479
- Cdkn2c: (TS27, RNA in situ) PMID:19854167
- Cdo1: (TS22, RNA in situ) PMID:14681479
- Cdon: (TS23, RNA in situ) PMID:29139542
- Cemip2: (TS22, RNA in situ) PMID:14681479
- Cep152: (TS23, RNA in situ) PMID:21267068
- Cer1: (TS22, RNA in situ) PMID:14681479
- Cerk: (TS22, RNA in situ) PMID:14681479
- Ces2g: (TS22, RNA in situ) PMID:14681479
- Cetn3: (TS23, RNA in situ) PMID:21267068
- Cfap161 (cilia and flagella associated protein 161): (TS28, immunohistochemistry) PMID:34172766
- Cfap410: (TS22, RNA in situ) PMID:14681479
- Cfdp1: (TS24, RNA in situ) PMID:10415329
- Cggbp1: (TS21, RT-PCR) PMID:15031101
- Chaf1b: (TS22, RNA in situ) PMID:14681479
- Chd2: (TS22, RNA in situ) PMID:14681479
- Chrd: (TS22, RNA in situ) PMID:14681479
- Chrm3: (TS22, RNA in situ) PMID:14681479
- Chrna1: (TS26, RT-PCR) PMID:27098031
- Chrna4: (TS22, RNA in situ) PMID:14681479
- Chrnb2: (TS22, RNA in situ) PMID:14681479
- Chrng: (TS26, RT-PCR) PMID:27098031
- Chst11: (TS22, RNA in situ) PMID:14681479
- Chst15: (TS22, RNA in situ) PMID:14681479
- Chst2: (TS22, RNA in situ) PMID:14681479
- Chsy1: (TS22, RNA in situ) PMID:14681479
- Cib2: (TS28, knock-in reporter) PMID:28663585; (TS20, knock-in reporter) PMID:28663585; 1 more
- Cit: (TS24, RT-PCR) PMID:23055939
- Cited2: (TS22, RNA in situ) PMID:14681479
- Ckb (creatine kinase, brain): (TS22, RNA in situ) PMID:14681479
- Ckmt1: (TS22, RNA in situ) PMID:14681479
- Clcnka: (TS23, RNA in situ) PMID:21267068
- Cldn4: (TS23, RNA in situ) PMID:21267068
- Cldn6: (TS26, RNA in situ) PMID:34265170; (TS22, RNA in situ) PMID:34265170
- Cldn8: (TS22, RNA in situ) PMID:14681479
- Cldn9: (TS22, RNA in situ) PMID:34265170; (TS26, RNA in situ) PMID:34265170
- Clic5: (TS27, RT-PCR) PMID:17021174; (TS28, RT-PCR) PMID:17021174
- Clock (clock circadian regulator): (TS22, RNA in situ) PMID:14681479
- Clrn2: (TS28, RT-PCR) PMID:31448880
- Clu: (TS22, RNA in situ) PMID:8354695; (TS22, RNA in situ) PMID:14681479; 4 more
- Cmas: (TS22, RNA in situ) PMID:14681479
- Cmpk1: (TS22, RNA in situ) PMID:14681479
- Cmtm8: (TS23, RNA in situ) PMID:21267068
- Cndp1: (TS22, RNA in situ) PMID:14681479
- Cnih1: (TS22, RNA in situ) PMID:14681479
- Cnih2: (TS22, RNA in situ) PMID:14681479
- Cnih3: (TS22, RNA in situ) PMID:14681479
- Cnmd: (TS19, RT-PCR) PMID:20856818; (TS20, RT-PCR) PMID:20856818; 2 more
- Cnot1: (TS22, RNA in situ) PMID:14681479
- Cnot6: (TS22, RNA in situ) PMID:14681479
- Cntn1: (TS22, RNA in situ) PMID:14681479
- Cntn3: (TS22, RNA in situ) PMID:14681479
- Coch: (TS28, western) PMID:16078052
- Col11a1: (TS22, RNA in situ) PMID:8563024
- Col12a1: (TS21, RT-PCR) PMID:15031101
- Col18a1: (TS22, RNA in situ) PMID:14681479
- Col27a1: (TS22, RNA in situ) PMID:12766169
- Col2a1: (TS21, northern) PMID:15031101; (TS23, RNA in situ) PMID:9119111; 10 more
- Col4a1: (TS22, RNA in situ) PMID:14681479
- Col6a1: (TS22, RNA in situ) PMID:14681479
- Col9a1: (TS21, RT-PCR) PMID:15031101
- Comt: (TS22, RNA in situ) PMID:14681479
- Copg1: (TS22, RNA in situ) PMID:14681479
- Cops2: (TS22, RNA in situ) PMID:14681479
- Coq7: (TS22, RNA in situ) PMID:14681479
- Cox4i2: (TS22, RNA in situ) PMID:14681479
- Cox5a: (TS22, RNA in situ) PMID:14681479
- Cox6b1: (TS22, RNA in situ) PMID:14681479
- Cox6c: (TS22, RNA in situ) PMID:14681479
- Cox7a2l (cytochrome c oxidase subunit 7A2 like): (TS22, RNA in situ) PMID:14681479
- Cox7c: (TS22, RNA in situ) PMID:14681479
- Coxfa4: (TS22, RNA in situ) PMID:14681479
- Cpd: (TS22, RNA in situ) PMID:14681479
- Cpe: (TS22, RNA in situ) PMID:14681479
- Cpt1a: (TS22, RNA in situ) PMID:14681479
- Cpt1c: (TS22, RNA in situ) PMID:14681479
- Cpt2: (TS22, RNA in situ) PMID:14681479
- Cpxm1: (TS24, RNA in situ) PMID:10073577; (TS22, RNA in situ) PMID:14681479
- Cpz: (TS22, RNA in situ) PMID:14681479
- Crabp1: (TS22, RNA in situ) PMID:14681479
- Crabp2: (TS22, RNA in situ) PMID:1333403; (TS21, RNA in situ) PMID:1333403
- Cradd: (TS20, knock-in reporter) PMID:15865046
- Crat: (TS22, RNA in situ) PMID:14681479
- Crim1: (TS19, RNA in situ) PMID:10642437
- Crls1: (TS22, RNA in situ) PMID:14681479
- Crtc2: (TS22, RNA in situ) PMID:14681479
- Cryzl1: (TS22, RNA in situ) PMID:14681479
- Cs: (TS22, RNA in situ) PMID:14681479
- Csl: (TS22, RNA in situ) PMID:14681479
- Csnk1e: (TS22, RNA in situ) PMID:14681479
- Csnk2a1: (TS22, RNA in situ) PMID:14681479
- Csnk2a2: (TS22, RNA in situ) PMID:14681479
- Csrp1: (TS22, RNA in situ) PMID:14681479
- Cth (cystathionine gamma lyase): (TS22, RNA in situ) PMID:14681479
- Ctnna1: (TS22, RNA in situ) PMID:14681479
- Ctnna2: (TS23, RNA in situ) PMID:21267068; (TS22, RNA in situ) PMID:14681479
- Ctnnal1: (TS22, knock-in reporter) PMID:32258033
- Ctnnb1: (TS22, RNA in situ) PMID:14681479
- Ctps2: (TS22, RNA in situ) PMID:14681479
- Cux1: (TS22, RNA in situ) PMID:14681479
- Cwc27: (TS27, RT-PCR) PMID:40774603; (TS20, immunohistochemistry) PMID:40774603; 13 more
- Cxcl12: (TS22, RNA in situ) PMID:14681479
- Cyba: (TS27, immunohistochemistry) PMID:18292807
- Cyp1b1: (TS22, RNA in situ) PMID:14681479
- Cyp24a1 (cytochrome P450, family 24, subfamily a, polypeptide 1): (TS22, RNA in situ) PMID:14681479
- Cyp26a1: (TS22, RT-PCR) PMID:16615129; (TS14, RT-PCR) PMID:16615129; 8 more
- Cyp26b1: (TS20, RT-PCR) PMID:16615129; (TS22, RT-PCR) PMID:16615129; 3 more
- Cyp2b19: (TS22, RNA in situ) PMID:14681479
- Cyp2j6: (TS22, RNA in situ) PMID:14681479
- Cyp2j9: (TS22, RNA in situ) PMID:14681479
- Cyp39a1: (TS22, RNA in situ) PMID:14681479
- Cyp3a11: (TS22, RNA in situ) PMID:14681479
- Cyp4f13: (TS22, RNA in situ) PMID:14681479
- Cyp7b1: (TS22, RNA in situ) PMID:14681479
- Cytl1: (TS21, northern) PMID:15031101; (TS21, RT-PCR) PMID:15031101; 1 more
- D16Ertd472e (DNA segment, Chr 16, ERATO Doi 472, expressed): (TS22, RNA in situ) PMID:14681479
- Dab1: (TS22, RNA in situ) PMID:14681479
- Dach1: (TS20, RNA in situ) PMID:11804780; (TS19, RNA in situ) PMID:11804780
- Dach2: (TS19, RNA in situ) PMID:11287190; (TS17, RNA in situ) PMID:11287190; 1 more
- Dact1: (TS20, knock-in reporter) PMID:24681206
- Dars1: (TS22, RNA in situ) PMID:14681479
- Dazap1: (TS22, RNA in situ) PMID:14681479
- Dbt: (TS22, RNA in situ) PMID:14681479
- Dclk2: (TS22, RNA in situ) PMID:14681479
- Dcn: (TS22, RNA in situ) PMID:14681479
- Dct: (TS21, RNA in situ) PMID:8343963; (TS22, RNA in situ) PMID:14681479
- Ddah2: (TS22, RNA in situ) PMID:14681479
- Ddc: (TS22, RNA in situ) PMID:14681479
- Ddost: (TS22, RNA in situ) PMID:14681479
- Ddx3x: (TS22, RNA in situ) PMID:14681479
- Ddx5: (TS22, RNA in situ) PMID:14681479
- Degs1: (TS22, RNA in situ) PMID:14681479
- Dgat2: (TS22, RNA in situ) PMID:14681479
- Dgkg: (TS22, RNA in situ) PMID:14681479
- Dicer1: (TS22, RNA in situ) PMID:14681479
- Dio2: (TS28, RNA in situ) PMID:19095741
- Dip2a: (TS22, RNA in situ) PMID:14681479
- Dkk4: (TS22, RNA in situ) PMID:14681479
- Dld: (TS22, RNA in situ) PMID:14681479
- Dll1: (TS22, RNA in situ) PMID:14681479; (TS25, knock-in reporter) PMID:10473134
- Dlst (dihydrolipoamide S-succinyltransferase): (TS22, RNA in situ) PMID:14681479
- Dlx1: (TS23, RNA in situ) PMID:21267068; (TS22, RNA in situ) PMID:14681479
- Dlx2: (TS22, RNA in situ) PMID:14681479
- Dlx3: (TS22, RNA in situ) PMID:14681479
- Dlx5: (TS22, RNA in situ) PMID:14681479; (TS19, RNA in situ) PMID:11748138; 1 more
- Dlx6: (TS22, RNA in situ) PMID:14681479
- Dmd: (TS17, knock-in reporter) PMID:9626497; (TS19, knock-in reporter) PMID:9626497
- Dmrta2: (TS22, RNA in situ) PMID:14681479
- Dmtf1l: (TS19, RNA in situ) PMID:20059953
- Dnaaf2: (TS23, RNA in situ) PMID:21267068
- Dnajb9: (TS22, RNA in situ) PMID:14681479
- Dnajc16: (TS22, RNA in situ) PMID:14681479
- Dner: (TS24, RT-PCR) PMID:29207144; (TS26, RT-PCR) PMID:29207144; 1 more
- Dnmt1: (TS22, RNA in situ) PMID:14681479
- Dnmt3l: (TS22, RNA in situ) PMID:14681479
- Dpf2 (double PHD fingers 2): (TS22, RNA in situ) PMID:14681479
- Dpm1: (TS22, RNA in situ) PMID:14681479
- Dpyd: (TS22, RNA in situ) PMID:14681479; (TS23, RNA in situ) PMID:21267068
- Dpysl2: (TS22, RNA in situ) PMID:14681479; (TS24, immunohistochemistry) PMID:9555025
- Dpysl3: (TS22, RNA in situ) PMID:14681479
- Dpysl4: (TS22, RNA in situ) PMID:14681479
- Drc3 (dynein regulatory complex subunit 3): (TS23, RNA in situ) PMID:21267068
- Drd1: (TS22, RNA in situ) PMID:14681479
- Drd2: (TS22, RNA in situ) PMID:14681479
- Drg1 (developmentally regulated GTP binding protein 1): (TS22, RNA in situ) PMID:14681479
- Dtd1: (TS22, RNA in situ) PMID:14681479
- Dtna: (TS23, immunohistochemistry) PMID:15261837
- Dtx1 (deltex 1, E3 ubiquitin ligase): (TS22, RNA in situ) PMID:14681479
- Dusp1: (TS22, RNA in situ) PMID:14681479
- Dusp10: (TS22, RNA in situ) PMID:14681479
- Dusp14: (TS22, RNA in situ) PMID:14681479
- Dusp16: (TS22, RNA in situ) PMID:14681479
- Dusp7: (TS19, RNA in situ) PMID:18058922
- Dusp9: (TS22, RNA in situ) PMID:14681479
- Dynll1: (TS24, RT-PCR) PMID:23055939
- E2f3: (TS22, RNA in situ) PMID:14681479
- E2f4 (E2F transcription factor 4): (TS22, RNA in situ) PMID:14681479
- E2f6: (TS22, RNA in situ) PMID:14681479
- E4f1: (TS22, RNA in situ) PMID:14681479
- Ebf1: (TS22, immunohistochemistry) PMID:8756438; (TS22, RNA in situ) PMID:14681479
- Echdc2: (TS22, RNA in situ) PMID:14681479
- Echs1: (TS22, RNA in situ) PMID:14681479
- Efna1: (TS22, RNA in situ) PMID:14681479
- Efna2: (TS23, RT-PCR) PMID:12684176; (TS27, RT-PCR) PMID:12684176; 3 more
- Efna3: (TS22, RNA in situ) PMID:14681479
- Efna5: (TS22, RNA in situ) PMID:14681479
- Efnb1: (TS19, RT-PCR) PMID:12684176; (TS20, RNA in situ) PMID:7649373; 5 more
- Efnb2: (TS19, RT-PCR) PMID:12684176; (TS23, RT-PCR) PMID:12684176; 2 more
- Efnb3: (TS22, RNA in situ) PMID:14681479; (TS20, RT-PCR) PMID:12684176; 3 more
- Ehhadh: (TS22, RNA in situ) PMID:14681479
- Ehmt2: (TS22, RNA in situ) PMID:14681479
- Eif3h: (TS21, RT-PCR) PMID:15031101
- Elf1: (TS22, RNA in situ) PMID:14681479
- Elf2 (E74-like factor 2): (TS22, RNA in situ) PMID:14681479
- Elf4: (TS22, RNA in situ) PMID:14681479
- Elk1: (TS22, RNA in situ) PMID:14681479
- Elk3: (TS22, RNA in situ) PMID:14681479
- Ell2: (TS19, RNA in situ) PMID:20059953
- Elmod1: (TS28, RT-PCR) PMID:22558334
- Elovl5: (TS22, RNA in situ) PMID:14681479
- Elovl6: (TS22, RNA in situ) PMID:14681479
- Emilin3: (TS22, RNA in situ) PMID:22334695
- Enc1: (TS22, RNA in situ) PMID:14681479
- Eno1: (TS22, RNA in situ) PMID:14681479
- Eno2: (TS22, RNA in situ) PMID:14681479
- Eno3: (TS22, RNA in situ) PMID:14681479
- Enpp1: (TS22, RNA in situ) PMID:14681479
- Enpp2: (TS22, RNA in situ) PMID:14681479; (TS19, RNA in situ) PMID:20059953
- Entpd3: (TS22, RNA in situ) PMID:14681479
- Entpd6: (TS22, RNA in situ) PMID:14681479
- Epb41l2: (TS21, RT-PCR) PMID:15031101
- Epcam: (TS22, RNA in situ) PMID:14681479
- Epha4: (TS25, immunohistochemistry) PMID:14516691; (TS22, RNA in situ) PMID:14681479; 4 more
- Epha5: (TS22, RNA in situ) PMID:14681479
- Epha7: (TS25, RNA in situ) PMID:8750872; (TS22, RNA in situ) PMID:14681479; 2 more
- Ephb1: (TS22, RNA in situ) PMID:14681479; (TS19, RT-PCR) PMID:12684176; 3 more
- Ephb6: (TS22, RNA in situ) PMID:14681479
- Eps8l2: (TS23, RNA in situ) PMID:21267068
- Eps8l3: (TS22, RNA in situ) PMID:14681479
- Erbb4: (TS26, RNA in situ) PMID:9342050
- Erg: (TS22, RNA in situ) PMID:14681479
- Erh: (TS22, RNA in situ) PMID:14681479
- Esco2: (TS22, RNA in situ) PMID:14681479
- Esd: (TS22, RNA in situ) PMID:14681479
- Esr1: (TS22, RNA in situ) PMID:14681479
- Esrrb: (TS20, RNA in situ) PMID:18179891; (TS22, RNA in situ) PMID:18179891
- Esrrg: (TS24, RNA in situ) PMID:11025225; (TS26, RNA in situ) PMID:11025225
- Etl4: (TS17, knock-in reporter) PMID:26678520; (TS19, knock-in reporter) PMID:26678520
- Ets1: (TS22, RNA in situ) PMID:14681479
- Ets2: (TS22, RNA in situ) PMID:14681479; (TS19, RNA in situ) PMID:20059953
- Etv5 (ets variant 5): (TS19, RNA in situ) PMID:20059953
- Etv6: (TS22, RNA in situ) PMID:14681479
- Eva1c: (TS22, RNA in situ) PMID:14681479
- Ext1: (TS22, RNA in situ) PMID:14681479
- Ext2: (TS22, RNA in situ) PMID:14681479
- Extl3: (TS22, RNA in situ) PMID:14681479
- Eya1: (TS19, RNA in situ) PMID:9020840; (TS21, western) PMID:18678597; 3 more
- Eya3 (EYA transcriptional coactivator and phosphatase 3): (TS21, RT-PCR) PMID:15031101
- Eya4: (TS19, RNA in situ) PMID:20059953; (TS20, RNA in situ) PMID:18219393
- Ezh2: (TS19, RNA in situ) PMID:20059953
- Ezr (ezrin): (TS22, RNA in situ) PMID:14681479
- F11r: (TS23, RNA in situ) PMID:21267068
- F2rl1: (TS28, RT-PCR) PMID:20152175
- Fabp3: (TS22, RNA in situ) PMID:14681479
- Fam107a: (TS23, RNA in situ) PMID:21267068
- Fam114a2: (TS22, RNA in situ) PMID:14681479
- Fam222a: (TS24, RT-PCR) PMID:23055939
- Fars2: (TS22, RNA in situ) PMID:14681479
- Fasn: (TS22, RNA in situ) PMID:14681479
- Fdft1: (TS23, RNA in situ) PMID:21267068
- Fem1c: (TS19, RNA in situ) PMID:20059953
- Fgf1: (TS22, RNA in situ) PMID:14681479
- Fgf10: (TS17, RNA in situ) PMID:12761848; (TS22, RNA in situ) PMID:16123981; 4 more
- Fgf13: (TS22, RNA in situ) PMID:14681479
- Fgf14: (TS22, RNA in situ) PMID:14681479
- Fgf18: (TS22, RNA in situ) PMID:14681479
- Fgf2: (TS22, RNA in situ) PMID:14681479
- Fgf20: (TS22, RNA in situ) PMID:14681479
- Fgf3: (TS22, RNA in situ) PMID:14681479; (TS22, RNA in situ) PMID:16123981
- Fgf5 (fibroblast growth factor 5): (TS22, RNA in situ) PMID:14681479
- Fgf8 (fibroblast growth factor 8): (TS20, RNA in situ) PMID:11960706; (TS22, RNA in situ) PMID:14681479; 1 more
- Fgf9: (TS22, RNA in situ) PMID:14681479
- Fgfr1: (TS22, RNA in situ) PMID:14681479
- Fgfr2 (fibroblast growth factor receptor 2): (TS22, RNA in situ) PMID:8393815; (TS22, RNA in situ) PMID:14681479
- Fgfr3: (TS22, RNA in situ) PMID:14681479
- Fgfr4: (TS22, RNA in situ) PMID:1723680; (TS22, RNA in situ) PMID:14681479
- Fh1: (TS22, RNA in situ) PMID:14681479
- Fhl1: (TS22, RNA in situ) PMID:14681479
- Fkbp3: (TS22, RNA in situ) PMID:14681479
- Flnb: (TS21, RT-PCR) PMID:15031101
- Flot1: (TS22, RNA in situ) PMID:14681479
- Fndc3a: (TS23, RNA in situ) PMID:21267068
- Foxc2: (TS17, RNA in situ) PMID:9409679; (TS21, RNA in situ) PMID:8325367; 1 more
- Foxd1: (TS22, RNA in situ) PMID:14681479
- Foxd2 (forkhead box D2): (TS22, RNA in situ) PMID:14681479
- Foxd3: (TS22, RNA in situ) PMID:14681479
